Gene list: MG(20:3(5Z,8Z,11Z)/0:0/0:0)
Species: Homo sapiens
Database: Harmonizome dataset HMDB Metabolites of Enzymes
Link: http://www.hmdb.ca/metabolites/HMDB11576
Set type: metabolite
Association: protein-metabolite associations by manual literature curation
Measurement: association by literature curation

Genes (8):
AGK, ENPP6, ACP6, MOGAT2, LIPE, MOGAT1, MOGAT3, MGLL
